# insulin binding (GO:0043559)

Organism: Rattus norvegicus
Source: miEAA, GO Annotations indirect mature

microRNAs (2):
rno-miR-320-3p, rno-miR-378a-3p
